Signature: Breast_Feng07_21genesUpRegulated
Species: Homo sapiens
Database: GeneSigDB
Description: Table 3b Genes changed in metastases relative in corresponding primary tumors
Tissue: Breast
Study organism: Human
Platform: Operon/CapitalBio Corporation 21329
Source paper: PMID 17123152, Table3b1

Genes (20):
BIRC3, C7, CCL19, DUSP2, FCRLA, GPR183, HBB, IL23A, KLF2, KRT15, LTB, MS4A1, NEFL, PDGFRA, PIGR, RGS1, SELL, TCL1A, TNFAIP3, ZFP36L2
